Organism: Homo sapiens
Source: Enrichr library DSigDB
Set type: genes related to a drug: targets, kinase assay hits, perturbation signatures and literature links
Resource: http://tanlab.ucdenver.edu/DSigDB/DSigDBv1.0/

Genes (20):
CFTR, TDP1, ALOX5, CYP1A1, GSK3A, RAB9A, CYP1B1, SMARCA2, CYP1A2, CYP2D6, SENP6, CYP2C9, CYP2C19, NR0B1, HIF1A, SENP7, SENP8, CYP3A4, CASP3, SMAD3

Gene list: acacetin CTD 00001104
